Signature: Leukemia_Sanchez-Guijo08_19genes
Species: Homo sapiens
Database: GeneSigDB
Description: SuppTable2o Genes involved in protein phosphorilation
Tissue: Leukemia
Study organism: Human
Platform: affy_U133A
Source paper: PMID 18722011, SuppTable2o1

Genes (19):
- DMPK (DM1 protein kinase)
- FASTK (Fas activated serine/threonine kinase)
- GRK2 (G protein-coupled receptor kinase 2)
- GRK6 (G protein-coupled receptor kinase 6)
- GSK3A (glycogen synthase kinase 3 alpha)
- LAMTOR3 (late endosomal/lysosomal adaptor, MAPK and MTOR activator 3)
- LIMK2 (LIM domain kinase 2)
- MAPK10 (mitogen-activated protein kinase 10)
- MVK (mevalonate kinase)
- PAK5 (p21 (RAC1) activated kinase 5)
- PDPK1 (3-phosphoinositide dependent protein kinase 1)
- PHACTR1 (phosphatase and actin regulator 1)
- PIK3CG (phosphatidylinositol-4,5-bisphosphate 3-kinase catalytic subunit gamma)
- PIK3R1 (phosphoinositide-3-kinase regulatory subunit 1)
- PPP1R3C (protein phosphatase 1 regulatory subunit 3C)
- PPP2R2A (protein phosphatase 2 regulatory subunit Balpha)
- STK25 (serine/threonine kinase 25)
- STK38 (serine/threonine kinase 38)
- STRADA (STE20 related adaptor alpha)
